# Acute reaction to stress

Organism: Homo sapiens
Source: Enrichr library PheWeb 2019
Set type: genes mapped to variants associated with a trait
Resource: http://pheweb.sph.umich.edu/

Genes (14):
BMAL1, EYS, HGF, HR, LARGE1, BBC3, CTNND2, PGM2L1, ZNF804B, ITM2A, PCDH9, UNC5A, NUDT18, NCOR2
